Compound: Philanthotoxin 74
Species: Homo sapiens
Database: Probes & Drugs

Targets (4):
- GRIA1 (glutamate ionotropic receptor AMPA type subunit 1): biochemical pActivity 6.78; cellular pActivity 6.78
- GRIA2 (glutamate ionotropic receptor AMPA type subunit 2): biochemical pActivity 6.86
- GRIA3 (glutamate ionotropic receptor AMPA type subunit 3): biochemical pActivity 6.86
- GRIA4 (glutamate ionotropic receptor AMPA type subunit 4): biochemical pActivity 6.86
